Organism: Escherichia coli K-12
Source: Gene Ontology annotations
Aspect: cellular component
Evidence codes: IBA biological aspect of ancestor; IDA direct assay; IPI physical interaction

Genes annotated directly (3):
- thiS (sulfur carrier protein ThiS): part of, IPI PMID:16388576; IBA
- nadR: part of, IDA PMID:10464228
- thiF: part of, IPI PMID:16388576

Further genes annotated to more specific terms (5):
- cysD
- cysN
- glgC
- moaD (molybdopterin synthase sulfur carrier subunit)
- moeB

GO term: adenylyltransferase complex
A protein complex which is capable of adenylyltransferase activity.
Identifier: GO:1902503
Parent terms: is a transferase complex, transferring phosphorus-containing groups
Child terms with annotated genes: sulfate adenylyltransferase complex (ATP) (2); glucose-1-phosphate adenylyltransferase complex (1); molybdopterin adenylyltransferase complex (2)
